Organism: Homo sapiens
Source: LncTarD

Positively regulated targets (1):
- ALPK1 (alpha kinase 1): Oral cavity cancer, inflammatory response(+); PMID 34097087

Regulator (lncRNA or gene): HAR1A (highly accelerated region 1A)
